ogfr
Homo sapiens, Harmonizome dataset GeneRIF Biological Term Annotations

opioid growth factor receptor. The protein encoded by this gene is a receptor for opioid growth factor (OGF), also known as [Met(5)]-enkephalin. OGF is a negative regulator of cell proliferation and tissue organization in a variety of processes. The encoded unbound receptor for OGF has been localized to the outer nuclear envelope, where it binds OGF and is translocated into the nucleus. The coding sequence of this gene contains a polymorphic region of 60 nt tandem imperfect repeat units. Several transcripts containing between zero and eight repeat units have been reported. [provided by RefSeq, Jul 2008] (NCBI Entrez Gene Database, 11054)

Set type: biological term
Association: gene-biological term associations from literature-supported statements describing functions of genes
Measurement: association by literature curation

Genes (2):
- OGFR (opioid growth factor receptor)
- POMC (proopiomelanocortin)
